Organism: Homo sapiens
Source: Enrichr library ENCODE Histone Modifications 2015
Set type: genes marked by a histone modification in a cell type, from ChIP-seq
Resource: http://genome.ucsc.edu/ENCODE/downloads.html

Genes (1999):
AARSD1, ABCA13, ABCA8, ABCB7, ABCB8, ABCC4, ABCD2, ABHD12B, ABI2, ABRA, ABRAXAS1, ACACA, ACAD10, ACAD11, ACBD4, ACOT12, ACOT8, ACOX3, ACP3, ACSF3, ACSM3, ACTR10, ACTR2, ADAM15, ADAM5,
ADAMTS17, ADAMTS3, ADCK5, ADCY6, ADGRV1, ADSS1, AFG3L1P, AFG3L2, AGBL4, AGFG2, AGK, AGO3, AGPAT4, AHR, AIMP2, AIP, AK2, AKAP11, AKAP5, AKAP6, ALAS1, ALDH4A1, ALG8, ALG9, ALKBH2,
ALKBH3, ALKBH4, ALKBH6, ALPK1, AMN1, AMZ2, ANAPC10, ANAPC4, ANGPTL1, ANKRD17, ANKRD22, ANKRD26, ANKRD29, ANKRD39, ANKS6, ANO3, ANO5, AOPEP, AOX1, AOX2P, AP1B1, AP1M1, AP3M1, AP5S1, APAF1,
APBB3, APEX1, APIP, AQP1, ARAP2, ARFIP2, ARHGAP22, ARHGEF37, ARHGEF7, ARK2N, ARL1, ARL13B, ARL2, ARL2-SNX15, ARL6IP1, ARMC10, ARMC2, ARMC7, ARMCX3, ARMH1, ARPC1A, ARPP19, ARVCF, ASCC2, ASCC3,
ASPH, ASPNAT, ATG4A, ATG7, ATG9A, ATL2, ATM, ATP13A1, ATP1A1-AS1, ATP2C1, ATP5F1B, ATP5ME, ATP6V0B, ATP6V1D, ATP6V1E1, ATP6V1G1, ATP8A2, ATRIP, ATRN, AURKA, AURKB, AVL9, AZIN2, B3GNT4, B9D2,
BABAM2, BAG5, BAX, BBIP1, BBS10, BBS2, BBS7, BBS9, BCKDK, BCL2, BCL9, BCRP3, BDP1, BECN1, BEX5, BICRAL, BLM, BLOC1S2, BLOC1S3, BLOC1S4, BLZF1, BMP3, BMPR2, BMS1P4, BNIP2,
BOD1, BOK-AS1, BOLA3, BORCS8, BORCS8-MEF2B, BPHL, BRD10, BRF1, BRF2, BSN, BTBD19, BTBD7, BTD, BTN2A1, BTN2A3P, BTN3A1, C11orf52, C11orf58, C11orf71, C12orf56, C12orf57, C12orf60, C14orf93, C17orf107, C19orf53,
C1GALT1, C1orf115, C1QTNF2, C21orf91, C2CD3, C2orf68, C2orf69, C4BPB, C4orf36, C5orf63, C6orf120, C6orf52, C6orf89, C9orf163, CA11, CA4, CACNA1S, CALHM3, CAMK2N2, CAMTA2, CAND2, CAPN10, CAPZB, CARD19, CARS1,
CASC2, CBFA2T3, CBL, CBLB, CBR1, CBX3, CC2D2A, CCAR2, CCDC102A, CCDC121, CCDC141, CCDC149, CCDC169, CCDC169-SOHLH2, CCDC174, CCDC191, CCDC3, CCDC43, CCDC63, CCDC82, CCDC83, CCDC87, CCDC88A, CCDC93, CCN2,
CCNA1, CCNF, CCT3, CCT6A, CCT6B, CCT8, CD46, CD96, CDC16, CDC25C, CDC42BPG, CDC42EP3, CDC73, CDCP2, CDH18, CDIN1, CDIPT, CDK11A, CDK11B, CDK5RAP1, CDK5RAP2, CDKAL1, CDKL3, CDKL5, CDS1,
CDYL2, CEMIP, CEP104, CEP135, CEP152, CEP162, CEP170, CEP290, CEP83, CEP95, CERK, CERS5, CETN3, CFAP144, CFAP161, CFAP184, CFAP210, CFAP251, CFAP263, CFAP46, CFAP68, CFAP73, CFAP74, CFAP77, CFAP91,
CFAP95, CFAP97, CGGBP1, CGRRF1, CHCHD6, CHM, CHMP2B, CHST13, CHST6, CHTOP, CHUK, CIAO3, CIB1, CIB2, CIBAR1P2, CILP2, CIMAP1D, CIMAP3, CIRSR, CKAP2, CKAP2L, CLDN1, CLEC11A, CLIC2, CLIP1,
CLNS1A, CLOCK, CLPSL2, CLTA, CLTB, CLU, CMSS1, CMTM8, CNBP, CNEP1R1, CNKSR2, CNN1, CNOT9, CNP, CNPY4, CNTN6, COA3, COBLL1, COG1, COG3, COG8, COIL, COL25A1, COMMD1, COMMD10,
COMMD2, COMMD3, COMMD3-BMI1, COMMD4, COP1, COPS4, COPS6, COQ8B, CORO2B, CORO6, COX11, COX6A1, CPA6, CPAP, CPE, CPLANE1, CPLANE2, CPOX, CPSF6, CPTP, CRACR2A, CRACR2B, CREB3L2, CREB5, CREBL2,
CRK, CROCC, CRYL1, CSKMT, CSRNP3, CST6, CSTB, CTDNEP1, CTDSPL2, CTNS, CTR9, CTSL, CTU1, CTU2, CWC22, CWC25, CWF19L2, CWH43, CXCL1, CXorf58, CYB561D2, CYB5R5, CYC1, CYCS, CYP2U1,
CYP4V2, CYSRT1, DAAM2, DACH1, DACT1, DAGLA, DANCR, DAPL1, DBI, DBT, DCAF11, DCAKD, DCDC1, DCHS1, DCK, DCLK1, DCP2, DCTN5, DDI2, DDIT4L, DDOST, DDX12P, DDX24, DDX31, DDX46,
DDX52, DDX54, DELE1, DENND3, DFFB, DGAT1, DGAT2, DGKG, DHCR24, DHDDS, DHODH, DHRS12, DHRS4L2, DHX36, DHX38, DIRAS2, DISP2, DISP3, DLD, DLGAP5, DLST, DMAC1, DNAAF5, DNAH11, DNAH12,
DNAI3, DNAJA1, DNAJB5, DNAJC11, DNAJC19, DNAJC8, DNER, DNM1, DNTTIP2, DOK1, DOLPP1, DOT1L, DPAGT1, DPH3, DPY19L4, DRAM1, DRAP1, DRC11, DROSHA, DSN1, DUT, DXO, DYNC2I2, DYNLRB1, DYNLT1,
DZANK1, E2F8, E4F1, EBLN3P, ECD, ECH1, EDRF1, EEF1AKMT2, EEF1D, EEIG2, EFCAB10, EFCAB12, EFHC2, EFS, EGOT, EHHADH, EIF1AX, EIF1AY, EIF1B, EIF2AK3, EIF3H, EIF3M, EIF4E2, ELAC2, ELFN2,
ELMOD2, ELMOD3, ELOF1, ELP4, EMC10, EME2, ENDOV, ENPP4, ENPP5, ENSA, ENTPD4, ENTR1, EPB41, EPB41L4A, EPG5, EPHX4, EPM2AIP1, ERBB2, ERCC2, ERG28, ERICH6, ERICH6B, ERLEC1, ERN1, ESM1,
ESX1, ETS1, EVI5, EVX1, EXOC3L1, EXOC5, EXOSC7, F10, FADS6, FAHD2A, FAM120A2P, FAM124B, FAM131C, FAM133B, FAM149A, FAM149B1, FAM180B, FAM185A, FAM218A, FAM24B, FAM24B-CUZD1, FAM32A, FAM47E-STBD1, FAN1, FANCA,
FANCI, FARSA, FASTKD2, FASTKD4, FAU, FBXL21P, FBXO3, FBXO39, FBXW9, FCHSD2, FCMR, FCRLA, FEM1B, FER1L5, FERMT2, FFAR4, FILIP1, FLAD1, FLCN, FLJ22184, FLJ33065, FLJ35024, FLJ36777, FMNL1, FMO4,
FN3K, FNIP1, FNIP2, FOXN2, FOXRED1, FPGT, FPGT-TNNI3K, FREM3, FRMD8, FRMPD1, FRY, FUBP1, FUNDC1, FZD10, G6PC2, GAB1, GABARAPL2, GADL1, GALK2, GATB, GATC, GATD3, GBA1, GCDH, GCOM1,
GCSH, GDPD2, GEMIN4, GEN1, GET4, GFER, GFM2, GFRA3, GGCT, GGT1, GHITM, GIN1, GINM1, GK, GLMN, GM2A, GMDS, GNAS, GNL3, GNMT, GNPDA1, GNPTG, GOLGB1, GON4L, GORAB,
GOSR2, GPAM, GPAT4, GPATCH3, GPN3, GPR155, GPR27, GPRASP3, GPS2, GPX8, GRAMD1A, GRB2, GRHL1, GRIA2, GRIPAP1, GRK4, GSPT2, GSTCD, GSTM2, GSTM4, GSX1, GTF2B, GTF2E1, GTF2F2, GTF3C4,
GTF3C5, GTSF1L, GUCY1A2, GUF1, GUSBP5, GYG2P1, H2AC20, H2AC8, H2BC11, H2BC26, H2BC6, H6PD, HACD4, HARS1, HASPIN, HAUS6, HBS1L, HCCS, HCK, HCN1, HEATR1, HEATR6, HEMK2, HERC1, HERC3,
HES1, HEXA-AS1, HEY1, HHEX, HIBCH, HIGD2A, HIP1R, HIRA, HJURP, HLCS, HMG20B, HMGB2, HMGCL, HMOX1, HNRNPA1L2, HNRNPK, HNRNPM, HOMEZ, HOPX, HORMAD2, HPS3, HPS4, HPS6, HPSE, HSBP1,
HSBP1L1, HSD17B10, HSD17B7P2, HSPA4, HSPA9, HSPB3, HSPE1, HSPE1-MOB4, HSPH1, HUNK, ID1, IDH3G, IDI1, IDS, IFI27L2, IFIH1, IFITM10, IFITM3, IFT172, IFT20, IFT54, IFT70A, IGFBP4, IK, IKBKB,
IKZF3, IKZF5, IL10RA, IL13RA1, IL17RA, IL4I1, ILK, IMPDH2, INAFM1, ING2, ING3, ING4, INHBA, INHBC, INHBE, INKA1, INMT, INMT-MINDY4, INO80B, INO80B-WBP1, INPP5J, INSYN2A, INTS1, INTS10, INTS12,
INTS3, INTS5, IPO13, IPO5, IQCB1, IQGAP1, IQGAP2, IQSEC3, IREB2, ISG15, ISY1, ISY1-RAB43, ITGA10, ITGB1, ITIH3, ITPR1, ITPRIPL1, IVNS1ABP, IWS1, JAK2, JAK3, JCAD, JMJD6, JMJD7, JMJD7-PLA2G4B,
JMJD8, JRK, JSRP1, JUNB, KANK1, KATNIP, KBTBD11, KBTBD4, KBTBD6, KCNAB2, KCND1, KCNE3, KCNE4, KCNG1, KCNJ11, KCNJ4, KCNK5, KCNK6, KCNS1, KCNS3, KCTD11, KCTD2, KCTD20, KCTD5, KDM4D,
KIAA0319, KIAA1328, KIF14, KIF19, KIF24, KIF2C, KIF3C, KIF6, KIFC3, KLF14, KLF7, KLHDC1, KLHL22, KLHL28, KLHL30, KLHL31, KLHL32, KLHL6, KMT2E-AS1, KPNB1, KRABD4, KRR1, L2HGDH, LAGE3, LAMB2,
LAMC3, LAMTOR1, LARS1, LATS2, LBX2, LCORL, LEMD1, LEP, LEPROTL1, LETMD1, LHFPL1, LHFPL5, LHX2, LIN7C, LINC00028, LINC00114, LINC01587, LINC02393, LIPE, LIPH, LIPT1, LITATS1, LLPH, LMAN1, LMAN2,
LMNTD1, LOC100127983, LOC100129961, LOC100130522, LOC100130581, LOC100130855, LOC100131347, LOC100188947, LOC100192426, LOC100271832, LOC100272217, LOC100288842, LOC100289341, LOC100294362, LOC100505549, LOC100505648, LOC100505666, LOC100505718, LOC100505783, LOC100506668, LOC100506874, LOC100506895, LOC100506930, LOC100506963, LOC100506994,
LOC100507462, LOC100507495, LOC144486, LOC147804, LOC148413, LOC154761, LOC158572, LOC257358, LOC283922, LOC284385, LOC284576, LOC284751, LOC284837, LOC285074, LOC285540, LOC338758, LOC386758, LOC388796, LOC389033, LOC389458, LOC399815, LOC400657, LOC400752, LOC401052, LOC401588,
LOC439994, LOC442421, LOC550643, LOC643037, LOC728024, LOC728066, LOC728084, LOC728558, LOC728730, LOC728752, LOC728819, LOC731275, LOXL1, LPAR4, LPCAT1, LPCAT3, LPCAT4, LPP-AS2, LRBA, LRIF1, LRP12, LRP6, LRPAP1, LRRC14B, LRRC15,
LRRC17, LRRC37A5P, LRRC39, LRRC3B, LRRC8B, LRRC8C, LRRIQ3, LSM3, LSMEM2, LYPD5, LYPLA2, LYSET, LYSMD1, LYST, LZTR1, M1, MACO1, MAD1L1, MAGEL2, MAGT1, MAN2B2, MAP1LC3B2, MAP1S, MAP3K13, MAP7D1,
MAPKAP1, MARCHF4, MARCHF6, MARCHF8, MARK2P9, MARK3, MARK4, MATCAP1, MAU2, MBD3, MBD5, MBOAT2, MBP, MCM10, MCM2, MCMDC2, MCOLN1, MCPH1, MDH1, MDH1B, MDN1, MEAF6, MED22, MED23, METTL17,
METTL18, METTL21A, METTL27, METTL3, METTL9, MFAP1, MFNG, MGAT4A, MGC14436, MGME1, MICAL2, MIDN, MIF, MIGA1, MIMS1, MIR155, MIR210, MIR216B, MIR3165, MIR3189, MIR3196, MIR3936HG, MIR3960, MIR4280, MIR4497,
MIR4651, MIR4783, MIR574, MIR632, MIR638, MIR718, MIS18BP1, MITF, MKI67, MLF1, MLIP, MLXIP, MMAA, MMP19, MMP3, MMS22L, MMUT, MOGAT1, MORC2-AS1, MORF4L1, MORN1, MORN2, MOSMO, MPHOSPH10, MPP1,
MRE11, MRFAP1L1, MRM2, MRM3, MRNIP, MRPL10, MRPL12, MRPL15, MRPL16, MRPL33, MRPL49, MRPL9, MRPS10, MRPS18A, MRPS27, MRPS9, MS4A8, MST1L, MT1E, MT1F, MT1L, MT1X, MTCH2, MTERF1, MTF2,
MTG2, MTHFSD, MTIF2, MTIF3, MTM1, MTMR10, MTMR11, MTMR9, MTREX, MTRF1, MTRR, MUL1, MVK, MYH1, MYL6B, MYLK2, MYMK, MYNN, MYO6, MYORG, MYOZ2, MYPN, MYZAP, N4BP2L2, NAA15,
NAA38, NAA40, NAA60, NACA, NAF1, NAGA, NAGLU, NANOS1, NAP1L1, NAPG, NARS2, NAT16, NAT9, NAV1, NBEAL2, NBPF3, NCAM2, NCOA7, NDOR1, NDRG4, NDUFA10, NDUFA2, NDUFA5, NDUFA6, NDUFA9,
NDUFAB1, NDUFAF6, NDUFB3, NDUFB5, NDUFB8, NDUFS1, NDUFS3, NDUFS5, NECAB1, NEFL, NEK10, NEK11, NEK2, NEMP1, NEO1, NET1, NEURL3, NFE2L3, NFIX, NFRKB, NGRN, NHLRC1, NHP2, NIPSNAP3B, NKAPD1,
NKAPL, NKTR, NKX2-3, NKX3-2, NME1-NME2, NME7, NMRK2, NMUR1, NOL11, NOP10, NOP53, NOS1AP, NPLOC4, NPM1, NPM3, NQO1, NR1H2, NRDC, NRK, NRM, NSA2, NSDHL, NSMCE3, NSMF, NSUN6,
NT5C1A, NT5C3B, NT5DC3, NT5M, NTHL1, NUBPL, NUDC, NUDCD1, NUDT1, NUDT22, NUP107, NUP188, NUP214, NUP35, NUP43, NUTF2, OAS2, OAS3, ODF2L, OGA, OGFOD3, OGFRL1, OLFM1, OLFML3, OPA1,
ORC2, ORC3, OSBP2, OSCP1, OSGEP, OTULINL, OVCA2, OXER1, OXLD1, P2RX1, P2RY6, PABPC3, PACS1, PACSIN1, PAGR1, PALB2, PALM2AKAP2, PANK3, PAQR3, PARD3B, PARK7, PARS2, PAX9, PAXBP1, PAXX,
PCDH17, PCDHA3, PCDHA7, PCDHB11, PCDHB15, PCDHB4, PCDHB6, PCDHGA1, PCDHGA2, PCDHGA7, PCDHGA9, PCF11, PCGF1, PCNX4, PCYOX1, PCYT1A, PDCD6IP, PDE7B, PDGFRB, PDK3, PDSS1, PDSS2, PDX1, PEA15, PEDS1,
PEDS1-UBE2V1, PELO, PEMT, PEPD, PER3, PET117, PEX11A, PEX7, PFDN1, PFDN5, PGAM5, PGAP1, PGBD4, PHB2, PHF20L1, PHKG1, PHOSPHO1, PHTF2, PHYHIPL, PI4K2A, PI4KB, PIGH, PIGX, PIGY, PIK3AP1,
PIK3C3, PILRB, PIP4P2, PIPOX, PISD, PKHD1, PKHD1L1, PKIA, PKN2, PKP2, PLA2G3, PLAGL2, PLCB1, PLCL2, PLCXD3, PLEK2, PLEKHA1, PLEKHF1, PLEKHS1, PLGRKT, PLIN3, PLIN5, PLLP, PLOD3, PLPBP,
PLPPR1, PLRG1, PLS1, PLSCR4, PMM2, PMPCB, PMVK, PNPT1, POLD3, POLE, POLH, POLR1C, POLR1F, POLR3A, POLR3D, POLR3H, POLR3K, PON2, POP1, POP4, PPFIA1, PPIE, PPOX, PPP1CA, PPP1R14C,
PPP1R15B, PPP1R36, PPP2R2B, PPP2R5D, PPP3CC, PPP5C, PPP6C, PRDX2, PREX2, PRKAA1, PRKAA2, PRKAB1, PRKACB, PRKN, PRKRA, PRKRIP1, PRMT9, PRORSD1P, PRPF19, PRPF38B, PRPF39, PRPF8, PRR14, PRR29, PRRG4,
PRSS23, PRSS30P, PRUNE2, PSAP, PSD2, PSKH1, PSMB2, PSMC1, PSMC3IP, PSMD10, PSMD5, PSMD6, PTER, PTGDR, PTGES3, PTGS1, PTP4A2, PTPN18, PTPN21, PTRHD1, PYCR2, PYGB, PYROXD2, QRSL1, QSOX1,
QTGAL, RAB13, RAB15, RAB18, RAB24, RAB28, RAB2A, RAB2B, RAB3D, RAB5IF, RAB8B, RABL2A, RABL2B, RACGAP1, RAD51AP1, RAD51AP2, RAD51C, RALGDS, RANBP1, RANBP6, RANGAP1, RAP1A, RAPGEF2, RAPGEF5, RASA2,
RASSF6, RASSF7, RBM15B, RBM20, RBM28, RBM3, RBM33, RBM4, RBSN, RCN2, RDH10, RDX, RECQL, REEP1, RELB, RELL1, RETREG3, RETSAT, REXO4, RFC1, RFC5, RFTN2, RGS16, RGS22, RGS5,
RGS9BP, RHBDD2, RHBDF2, RHBDL2, RHCG, RHOB, RHOBTB1, RHOT2, RHOV, RHPN2, RICTOR, RILPL2, RLF, RMC1, RMI2, RMND5B, RMRP, RNASEH2A, RND1, RNF121, RNF139, RNF207, RNF215, RNF26, RNF32,
RNF32-DT, RNF4, RNF6, ROPN1L, ROR2, ROS1, RPA1, RPAP2, RPAP3, RPIA, RPL14, RPL22L1, RPL32, RPL36, RPL36A, RPL36A-HNRNPH2, RPLP0P2, RPP38-DT, RPRD1A, RPS11, RPS14, RPS24, RPS26, RPS3A, RPS4Y1,
RPS6KA4, RPS6KA5, RPS6KB1, RPS6KC1, RPS9, RPSA, RPUSD4, RRM2B, RRP36, RSL1D1, RSPH14, RSPH4A, RSPH9, RSRP1, RTCA, RTCB, RUFY1, RUNDC1, RYR3, S100A2, S1PR5, SACK1G, SAFB2, SAP18, SAP30BP,
SAPCD2, SAR1A, SART1, SASS6, SAYSD1, SBK1, SBSPON, SCAF4, SCAI, SCAP, SCD, SCML1, SCN3A, SCNN1B, SCPEP1, SCRN3, SCYL3, SDAD1, SDE2, SDF2L1, SDHAF1, SDHAP3, SDHC, SDSL, SEC14L4,
SEC31A, SELENOK, SELENOM, SELENOP, SEMA6C, SENP2, SENP5, SEPTIN10, SEPTIN5, SEPTIN7P2, SERHL2, SERINC1, SERP1, SESN3, SETD6, SETD7, SETDB1, SETX, SEZ6L, SF3B4, SFTPC, SGMS1, SGO2, SH2D5, SH3PXD2B,
SHISA3, SIDT2, SIRT2, SIRT5, SIX3, SKA1, SKA3, SKAP2, SKIC8, SLBP, SLC10A7, SLC12A4, SLC16A1, SLC16A12, SLC17A5, SLC17A8, SLC18B1, SLC19A3, SLC25A10, SLC25A11, SLC25A17, SLC25A18, SLC25A19, SLC25A27, SLC25A3,
SLC2A8, SLC30A9, SLC35A2, SLC35A3, SLC35B2, SLC35B3, SLC35H1, SLC38A5, SLC39A1, SLC43A2, SLC46A2, SLC47A2, SLC4A3, SLC51B, SLC52A1, SLC5A5, SLC5A6, SLC66A1, SLC66A1LP, SLC67A2, SLC71A1, SLC7A4, SLC7A5P2, SLC7A8, SLC9A6,
SLC9A8, SLC9B1, SLX4, SLX9, SMAD4, SMAGP, SMC3, SMCHD1, SMG5, SMG9, SMIM10, SMIM12, SMIM13, SMIM29, SMIM5, SMIM8, SMNDC1, SMOC1, SMS, SMYD2, SNAPIN, SNHG15, SNHG8, SNPH, SNRNP27,
SNRNP48, SNRPB2, SNRPD1, SNRPG, SNTA1, SNX14, SNX16, SNX17, SNX18, SNX22, SNX24, SOBP, SOCS1, SOD2, SORCS2, SOS1, SOWAHA, SOX2, SP140L, SPA17, SPAG6, SPATA24, SPATA7, SPATS1, SPC25,
SPCS2, SPG21, SPHK1, SPIDR, SPIN2B, SPINT2, SPIRE1, SPMIP4, SPNS1, SPOCK2, SPRED1, SPRYD3, SPSB4, SQOR, SRD5A1, SREK1, SRFBP1, SRGAP3, SRP9, SRRD, SRRM3, SRRT, SRSF1, SRSF10, SS18,
SS18L2, SSU72, SSX2IP, STAC2, STAG3, STAG3L4, STAT1, STAT6, STAU2, STEAP2, STEAP4, STIL, STK16, STRAP, STRN3, STYXL1, SUGT1, SULT1A2, SUOX, SUPT20H, SURF4, SUSD6, SV2A, SV2B, SV2C,
SYCE2, SYF2, SYNGR1, SYT17, SZT2, TAB3, TAC1, TACR3, TADA2A, TAF13, TAF1D, TAF2, TAF3, TAF4B, TAF6L, TAGAP, TAMM41, TANGO2, TAOK2, TAPBPL, TARS1, TASP1, TBC1D20, TBC1D23, TBC1D25,
TBC1D7, TBCD, TBCEL, TBL3, TCAIM, TCEA3, TCEAL5, TCF7, TCIM, TCOF1, TDRP, TEAD4, TEC, TECPR1, TELO2, TENT5C, TEX10, TFPI, TGFA, TGM2, THADA, THRB, THUMPD2, TIMELESS, TIMM10B,
TIMM13, TIMM44, TIPARP, TJP1, TLCD3A, TLE1, TLE4, TLL1, TLN1, TM2D3, TMA7, TMBIM6, TMCO4, TMCO6, TMED9, TMEM117, TMEM121B, TMEM126A, TMEM127, TMEM131, TMEM134, TMEM135, TMEM143, TMEM14C, TMEM150C,
TMEM167B, TMEM175, TMEM177, TMEM183A, TMEM183BP, TMEM184C, TMEM203, TMEM250, TMEM253, TMEM267, TMEM39A, TMEM41B, TMEM44, TMEM54, TMEM9, TMT1B, TMUB1, TMUB2, TNFAIP1, TNFRSF11B, TNFRSF14, TNFRSF18, TNFRSF19, TNFSF13, TNFSF9,
TNIP2, TNNT3, TNRC6B, TOMM22, TONSL, TOP3A, TOP3B, TOPBP1, TP53BP2, TP53TG1, TPCN1, TPP2, TPRKB, TRAIP, TRAPPC13, TRAPPC2, TRAPPC6B, TRIAP1, TRIM25, TRIM32, TRIM4, TRIM56, TRIM61, TRIM63, TRIOBP,
TRMT10A, TRMT1L, TRMT44, TRPC4AP, TRPT1, TSEN15, TSEN2, TSG101, TSNARE1, TSPAN31, TSPAN9, TSR2, TSR3, TTC23L, TTC27, TTC38, TTC4, TTC8, TTLL13, TTLL3, TTLL5, TTLL7, TTPAL, TTTY15, TUBE1,
TUFT1, TWF1, TXN2, TXNL1, TYRO3, TYW1, TYW5, UAP1L1, UBA7, UBAP1, UBB, UBE2V2, UBE3B, UBFD1, UBL4A, UBL5, UBR1, UBR4, UBXN2A, UEVLD, ULBP2, ULK3, UNK, UPF1, UPF3B,
UPK1B, URM1, USO1, USP18, USP20, USP32, USP34, USP43, USP5, USP53, USP6NL, USP8, UTP11, UTP18, UTP6, VAMP3, VAT1L, VBP1, VCPIP1, VDAC3, VEGFB, VEZT, VPS11, VPS13B, VPS16,
VPS26A, VPS26B, VPS29, VPS33A, VPS37C, VPS50, VPS51, VPS53, VSNL1, VSTM2L, VTI1A, VWF, WAPL, WDHD1, WDR1, WDR20, WDR24, WDR33, WDR54, WDR6, WDR73, WDR77, WFDC1, WFS1, XG,
XIRP1, XPO5, XPO7, XRRA1, YAE1, YARS2, YBEY, YBX3P1, YIF1A, YIF1B, YIPF2, YIPF4, YIPF5, YPEL1, YTHDF1, ZBED3, ZBED5, ZBED8, ZBTB35, ZBTB42, ZBTB43, ZBTB6, ZC3H11A, ZC3H12A, ZC3H13,
ZC3H15, ZC3H7B, ZCCHC17, ZCCHC7, ZDHHC18, ZDHHC3, ZDHHC4, ZDHHC7, ZEB2, ZER1, ZFC3H1, ZFP37, ZFP62, ZFPL1, ZFTA, ZFTRAF1, ZFYVE1, ZKSCAN1, ZKSCAN7, ZMAT1, ZMYM1, ZMYND10, ZNF101, ZNF12, ZNF121,
ZNF142, ZNF16, ZNF17, ZNF180, ZNF207, ZNF213, ZNF214, ZNF226, ZNF23, ZNF24, ZNF251, ZNF26, ZNF264, ZNF266, ZNF3, ZNF304, ZNF317, ZNF321P, ZNF322, ZNF324, ZNF382, ZNF419, ZNF43, ZNF440, ZNF445,
ZNF461, ZNF468, ZNF470, ZNF484, ZNF492, ZNF501, ZNF502, ZNF503, ZNF512B, ZNF514, ZNF525, ZNF527, ZNF529, ZNF530, ZNF543, ZNF548, ZNF556, ZNF564, ZNF571, ZNF577, ZNF585B, ZNF600, ZNF623, ZNF625, ZNF625-ZNF20,
ZNF629, ZNF658, ZNF684, ZNF691, ZNF70, ZNF701, ZNF705A, ZNF709, ZNF71, ZNF761, ZNF764, ZNF772, ZNF774, ZNF780A, ZNF8, ZNF800, ZNF808, ZNF83, ZNF830, ZNHIT1, ZPR1, ZSCAN9, ZSWIM5, ZWILCH

Set: H2AFZ myotube hg19
